# cfa-miR-195

Organism: Canis lupus familiaris
Source: miRDB v6.0
Method: targets predicted by MirTarget, scored from 50 to 100; a score above 80 is most likely real

Predicted targets, score 80 to 90 (101):
- CYP4A37 (cytochrome P450 4A37)
- PPM1E (protein phosphatase, Mg2+/Mn2+ dependent 1E)
- SLC10A6 (solute carrier family 10 member 6)
- LOC102156157 (zinc finger protein 660-like)
- SYT3 (synaptotagmin 3)
- TRIM59 (tripartite motif containing 59)
- NEK10 (NIMA related kinase 10)
- SKI (SKI proto-oncogene)
- ACSL4 (acyl-CoA synthetase long chain family member 4)
- KIF21A (kinesin family member 21A)
- RNF144B (ring finger protein 144B)
- NFE2L1 (NFE2 like bZIP transcription factor 1)
- SEH1L (SEH1 like nucleoporin)
- LOC491890 (diphosphoinositol polyphosphate phosphohydrolase 3-beta)
- UBFD1 (ubiquitin family domain containing 1)
- FNTA (farnesyltransferase, CAAX box, subunit alpha)
- RAB9A (RAB9A, member RAS oncogene family)
- BTLA (B and T lymphocyte associated)
- ELL (elongation factor for RNA polymerase II)
- EPHA7 (EPH receptor A7)
- ADGRL1 (adhesion G protein-coupled receptor L1)
- AWAT1 (acyl-CoA wax alcohol acyltransferase 1)
- XKR8 (XK related 8)
- IL31RA (interleukin 31 receptor A)
- MYBL1 (MYB proto-oncogene like 1)
- YWHAH (tyrosine 3-monooxygenase/tryptophan 5-monooxygenase activation protein eta)
- TMEM74B (transmembrane protein 74B)
- HSPE1 (heat shock 10kDa protein 1 (chaperonin 10))
- ISLR (immunoglobulin superfamily containing leucine rich repeat)
- LUZP1 (leucine zipper protein 1)
- ZNF367 (zinc finger protein 367)
- CAPN6 (calpain 6)
- MED26 (mediator complex subunit 26)
- ARHGAP19 (Rho GTPase activating protein 19)
- MYT1L (myelin transcription factor 1 like)
- LOC102153191 (membrane-spanning 4-domains subfamily A member 4A-like)
- VAPB (VAMP associated protein B and C)
- G2E3 (G2/M-phase specific E3 ubiquitin protein ligase)
- ARPIN (actin related protein 2/3 complex inhibitor)
- CASQ2 (calsequestrin 2)
- PDZD8 (PDZ domain containing 8)
- SYT4 (synaptotagmin 4)
- CREBRF (CREB3 regulatory factor)
- RBM6 (RNA binding motif protein 6)
- SGK1 (serum/glucocorticoid regulated kinase 1)
- PIKFYVE (phosphoinositide kinase, FYVE-type zinc finger containing)
- WIPI2 (WD repeat domain, phosphoinositide interacting 2)
- PIK3R1 (phosphoinositide-3-kinase regulatory subunit 1)
- CAPZA2 (capping actin protein of muscle Z-line subunit alpha 2)
- ACTR2 (actin related protein 2)
- AMOTL1 (angiomotin like 1)
- ZBTB39 (zinc finger and BTB domain containing 39)
- CNOT6L (CCR4-NOT transcription complex subunit 6 like)
- LRP6 (LDL receptor related protein 6)
- WNT7A (Wnt family member 7A)
- GRM7 (glutamate metabotropic receptor 7)
- SLC36A1 (solute carrier family 36 member 1)
- SLIT2 (slit guidance ligand 2)
- PPP1R2 (protein phosphatase 1 regulatory inhibitor subunit 2)
- DESI1 (desumoylating isopeptidase 1)
- CYP4A38 (cytochrome P450 4A38)
- ATP7A (ATPase copper transporting alpha)
- TRUB1 (TruB pseudouridine synthase family member 1)
- SLC13A3 (solute carrier family 13 member 3)
- CUL2 (cullin 2)
- PLEKHA5 (pleckstrin homology domain containing A5)
- MDN1 (midasin AAA ATPase 1)
- PPP2R5C (protein phosphatase 2 regulatory subunit B'gamma)
- ATXN1L (ataxin 1 like)
- FBXW7 (F-box and WD repeat domain containing 7)
- ARHGAP12 (Rho GTPase activating protein 12)
- CDCA4 (cell division cycle associated 4)
- PELI3 (pellino E3 ubiquitin protein ligase family member 3)
- FBXO21 (F-box protein 21)
- ARIH1 (ariadne RBR E3 ubiquitin protein ligase 1)
- SLC20A2 (solute carrier family 20 member 2)
- RFX3 (regulatory factor X3)
- ATG14 (autophagy related 14)
- ATF6 (activating transcription factor 6)
- MAP2K1 (mitogen-activated protein kinase kinase 1)
- PAFAH1B1 (platelet activating factor acetylhydrolase 1b regulatory subunit 1)
- SETD3 (SET domain containing 3, actin N3(tau)-histidine methyltransferase)
- TMEM245 (transmembrane protein 245)
- MAP7 (microtubule associated protein 7)
- GABARAPL1 (GABA type A receptor associated protein like 1)
- SON (SON DNA and RNA binding protein)
- RBBP6 (RB binding protein 6, ubiquitin ligase)
- CCND2 (cyclin D2)
- PKDCC (protein kinase domain containing, cytoplasmic)
- NRBP1 (nuclear receptor binding protein 1)
- STXBP5 (syntaxin binding protein 5)
- COL12A1 (collagen type XII alpha 1 chain)
- SIPA1L2 (signal induced proliferation associated 1 like 2)
- GPATCH8 (G-patch domain containing 8)
- LRRN3 (leucine rich repeat neuronal 3)
- TLK1 (tousled like kinase 1)
- DNAJB4 (DnaJ heat shock protein family (Hsp40) member B4)
- STEAP3 (STEAP3 metalloreductase)
- POLR3F (RNA polymerase III subunit F)
- AKAP17B (A-kinase anchoring protein 17B)
- SEL1L3 (SEL1L family member 3)

Predicted targets, score 90 to 100 (49):
- RNF10 (ring finger protein 10)
- SLC6A11 (solute carrier family 6 member 11)
- MGAT4A (alpha-1,3-mannosyl-glycoprotein 4-beta-N-acetylglucosaminyltransferase A)
- IPO7 (importin 7)
- APLN (apelin)
- LAMP2 (lysosomal associated membrane protein 2)
- BTRC (beta-transducin repeat containing E3 ubiquitin protein ligase)
- XPO7 (exportin 7)
- MYLK (myosin light chain kinase)
- RASGEF1B (RasGEF domain family member 1B)
- SALL1 (spalt like transcription factor 1)
- FAM89B (family with sequence similarity 89 member B)
- PTPN4 (protein tyrosine phosphatase non-receptor type 4)
- CAPS2 (calcyphosine 2)
- SLC12A2 (solute carrier family 12 member 2)
- CPEB2 (cytoplasmic polyadenylation element binding protein 2)
- NAPG (NSF attachment protein gamma)
- ST8SIA3 (ST8 alpha-N-acetyl-neuraminide alpha-2,8-sialyltransferase 3)
- DCLK1 (doublecortin like kinase 1)
- HSPA4L (heat shock protein family A (Hsp70) member 4 like)
- NFRKB (nuclear factor related to kappaB binding protein)
- C10H2orf42 (chromosome 10 C2orf42 homolog)
- SBNO1 (strawberry notch homolog 1)
- ARL3 (ADP ribosylation factor like GTPase 3)
- ASH1L (ASH1 like histone lysine methyltransferase)
- KIF5C (kinesin family member 5C)
- CYP26B1 (cytochrome P450 family 26 subfamily B member 1)
- AHCYL2 (adenosylhomocysteinase like 2)
- STK33 (serine/threonine kinase 33)
- WEE1 (WEE1 G2 checkpoint kinase)
- PISD (phosphatidylserine decarboxylase)
- GLYATL3 (glycine-N-acyltransferase like 3)
- SREK1 (splicing regulatory glutamic acid and lysine rich protein 1)
- SLC25A37 (solute carrier family 25 member 37)
- ARL2 (ADP ribosylation factor like GTPase 2)
- ST6GALNAC5 (ST6 N-acetylgalactosaminide alpha-2,6-sialyltransferase 5)
- VEGFA (vascular endothelial growth factor A)
- TRMT9B (tRNA methyltransferase 9B (putative))
- USP25 (ubiquitin specific peptidase 25)
- ZNF622 (zinc finger protein 622)
- STOX2 (storkhead box 2)
- DDX3X (DEAD-box helicase 3 X-linked)
- CDC27 (cell division cycle 27)
- PLA2G15 (phospholipase A2 group XV)
- UBE4B (ubiquitination factor E4B)
- SMAD7 (SMAD family member 7)
- DCP1A (decapping mRNA 1A)
- AKT3 (AKT serine/threonine kinase 3)
- IKBKB (inhibitor of nuclear factor kappa B kinase subunit beta)

Transcript models since retired from RefSeq, score 80 or more (290):
XM_003432101, XM_003432525, XM_003433204, XM_003433309, XM_005615335, XM_005615498, XM_005615653, XM_005615681, XM_005615908, XM_005615911, XM_005615912, XM_005615913, XM_005615917, XM_005616902, XM_005617396, XM_005617587, XM_005618244, XM_005618264, XM_005618278, XM_005618816, XM_005618865, XM_005619549, XM_005620606, XM_005621177, XM_005621412,
XM_005622125, XM_005622592, XM_005622595, XM_005623202, XM_005623558, XM_005623820, XM_005623821, XM_005623882, XM_005623884, XM_005624145, XM_005624269, XM_005624270, XM_005624392, XM_005624393, XM_005624394, XM_005624395, XM_005624950, XM_005625638, XM_005626192, XM_005627658, XM_005628258, XM_005628259, XM_005628260, XM_005628261, XM_005628262,
XM_005628263, XM_005628451, XM_005629339, XM_005629792, XM_005629913, XM_005629914, XM_005630002, XM_005630004, XM_005630085, XM_005630088, XM_005630572, XM_005631149, XM_005631824, XM_005631906, XM_005631912, XM_005631914, XM_005631915, XM_005632519, XM_005632736, XM_005633346, XM_005633348, XM_005633635, XM_005633847, XM_005634272, XM_005634273,
XM_005634274, XM_005634342, XM_005634343, XM_005634344, XM_005634464, XM_005634742, XM_005634939, XM_005636015, XM_005636016, XM_005636478, XM_005636808, XM_005636809, XM_005637087, XM_005637186, XM_005637867, XM_005638026, XM_005638069, XM_005638070, XM_005638071, XM_005638157, XM_005638678, XM_005638688, XM_005638873, XM_005639115, XM_005639480,
XM_005639481, XM_005639863, XM_005640148, XM_005640594, XM_005640990, XM_005641187, XM_005641188, XM_005641189, XM_005641357, XM_005641698, XM_014106573, XM_014106760, XM_014107129, XM_014107258, XM_014107259, XM_014107260, XM_014107261, XM_014107301, XM_014107302, XM_014107715, XM_014107716, XM_014107717, XM_014107718, XM_014107719, XM_014107737,
XM_014107920, XM_014107922, XM_014107923, XM_014108408, XM_014108409, XM_014108410, XM_014108411, XM_014108412, XM_014108413, XM_014108426, XM_014108431, XM_014108662, XM_014108786, XM_014108790, XM_014108794, XM_014108914, XM_014108915, XM_014108916, XM_014108917, XM_014108918, XM_014109365, XM_014109999, XM_014110631, XM_014110669, XM_014110671,
XM_014110672, XM_014110675, XM_014110910, XM_014111205, XM_014111316, XM_014111406, XM_014111562, XM_014111644, XM_014111645, XM_014111668, XM_014111669, XM_014111670, XM_014111671, XM_014111672, XM_014111761, XM_014111762, XM_014111763, XM_014111764, XM_014111852, XM_014111854, XM_014112266, XM_014112275, XM_014112320, XM_014112322, XM_014112323,
XM_014112324, XM_014112325, XM_014112326, XM_014112327, XM_014112328, XM_014112600, XM_014112601, XM_014112602, XM_014112603, XM_014112604, XM_014112605, XM_014112606, XM_014112608, XM_014112654, XM_014112744, XM_014112763, XM_014112764, XM_014112765, XM_014112788, XM_014113312, XM_014113708, XM_014114537, XM_014114539, XM_014114540, XM_014114541,
XM_014114989, XM_014114992, XM_014115029, XM_014115135, XM_014115182, XM_014115248, XM_014115336, XM_014115338, XM_014115598, XM_014115813, XM_014115995, XM_014116162, XM_014116179, XM_014116240, XM_014116241, XM_014116492, XM_014116517, XM_014116518, XM_014117234, XM_014117235, XM_014117236, XM_014117237, XM_014117238, XM_014117240, XM_014117591,
XM_014117728, XM_014117758, XM_014117761, XM_014117767, XM_014117768, XM_014118001, XM_014118118, XM_014118119, XM_014118253, XM_014119427, XM_014119542, XM_014119612, XM_014119640, XM_014120062, XM_014120063, XM_014120355, XM_014120356, XM_014120357, XM_014120358, XM_014120359, XM_014120360, XM_014120361, XM_014120561, XM_014120778, XM_014121080,
XM_014121081, XM_014121377, XM_014121426, XM_014121499, XM_014121500, XM_014121681, XM_014121983, XM_014122111, XM_014122293, XM_014122616, XM_014122617, XM_531700, XM_535985, XM_536048, XM_537487, XM_539446, XM_541002, XM_541005, XM_541303, XM_542722, XM_543825, XM_544207, XM_545359, XM_546292, XM_546398,
XM_546411, XM_547496, XM_547974, XM_549155, XM_844699, XM_845248, XM_846280, XM_846955, XM_847417, XM_848173, XM_848200, XM_848443, XM_850778, XM_857278, XM_859534
